Organism: Caenorhabditis elegans
Source: Alliance of Genome Resources disease annotations
Evidence codes: IEA electronic annotation

Associated genes (1):
- bpl-1 (BPL/LPL catalytic domain-containing protein): implicated via orthology, IEA based on HLCS (Hsa)

Disease: holocarboxylase synthetase deficiency
A multiple carboxylase deficiency that involves a deficiency in holocarboxylase synthetase.
Identifier: DOID:859
Synonyms: biotin-(propionyl-CoA-carboxylase) ligase deficiency; Early Onset Biotin Responsive Multiple Carboxylase Deficiency; Early Onset Combined Carboxylase Deficiency; HLCS Deficiencies; HLCS Deficiency; Holocarboxylase Synthetase Deficiencies
Parent terms: is a multiple carboxylase deficiency
